Organism: Homo sapiens
Source: Harmonizome dataset DEPOD Substrates of Phosphatases
Set type: phosphatase
Association: substrate-phosphatase associations from curation of literature and protein informatics databases
Measurement: association by data aggregation

Genes (5):
MBP, IRS1, PDCD10, TRIP6, NFKBIA

Gene list: PTPN13
protein tyrosine phosphatase, non-receptor type 13 (APO-1/CD95 (Fas)-associated phosphatase). The protein encoded by this gene is a member of the protein tyrosine phosphatase (PTP) family. PTPs are signaling molecules that regulate a variety of cellular processes including cell growth, differentiation, mitotic cycle, and oncogenic transformation. This PTP is a large intracellular protein. It has a catalytic PTP domain at its C-terminus and two major structural domains: a region with five PDZ domains and a FERM domain that binds to plasma membrane and cytoskeletal elements. This PTP was found to interact with, and dephosphorylate, Fas receptor and IkappaBalpha through the PDZ domains. This suggests it has a role in Fas mediated programmed cell death. This PTP was also shown to interact with GTPase-activating protein, and thus may function as a regulator of Rho signaling pathways. Four alternatively spliced transcript variants, which encode distinct proteins, have been reported. [provided by RefSeq, Oct 2008] (NCBI Entrez Gene Database, 5783)
Link: http://www.koehn.embl.de/depod/showp.php?gene=PTPN13
